Organism: Canis lupus familiaris
Source: Gene Ontology annotations
Aspect: biological process
Evidence codes: IEA electronic annotation

Genes annotated directly (1):
- EFEMP2 (EGF containing fibulin extracellular matrix protein 2): involved in, IEA

GO term: positive regulation of aortic smooth muscle cell differentiation
Any process that activates or increases the frequency, rate or extent of aortic smooth muscle cell differentiation.
Identifier: GO:1904831
Synonyms: up regulation of aortic smooth muscle cell differentiation; up-regulation of aortic smooth muscle cell differentiation; upregulation of aortic smooth muscle cell differentiation
Parent terms: is a regulation of aortic smooth muscle cell differentiation; is a positive regulation of vascular associated smooth muscle cell differentiation
Regulates: positively regulates aortic smooth muscle cell differentiation
